# Fascioliasis

Organism: Homo sapiens
Source: Harmonizome dataset DisGeNET Gene-Disease Associations
Set type: disease
Association: gene-disease associations curated from genetic association studies
Measurement: genetic association by data aggregation from genome-wide association and other genetic association studies

A parasitic helminthiasis infectious disease that involves parasitic infection of the bile ducts of the liver by Fasciola hepatica or Fasciola gigantica. During the acute phase, manifestations include abdominal pain, hepatomegaly, fever, vomiting, diarrhea, urticaria and eosinophilia. Occasionally, infection occurs in intestinal wall, lungs, subcutaneous tissue, and pharyngeal mucosa. (Human Disease Ontology, DOID_885)

Genes (24):
ADA, CTSB, CTSL, EDNRB, ELK3, GAPDH, GLUD1, GOT2, GPR17, GSR, GSTK1, HPGDS, IL10, IL17A, LRRCC1, MT-CO1, PLG, PRDX2, PRRX2, PSAP, RCL1, SLC17A5, SLC22A7, SLCO6A1

Link: https://www.disgenet.org/browser/0/1/0/C0015652
